16909110-Table1
Homo sapiens, Harmonizome dataset GeneSigDB Published Gene Signatures

Study: PMID:16909110
Link: http://genesigdb.org/genesigdb/signaturedetail.jsp?signatureId=16909110-Table1
Set type: PubMedID
Association: gene-PubMedID associations by PubMedID of publication reporting gene signature
Measurement: association by data aggregation

Genes (80):
AKNA AKR1C1 AKR1C2 AKR1C3 ARPC1A BAIAP2L1 C1orf198 CA12 CASP7 CAV2 CCL20 CCNA2 CD9 CDK1 CTNND1 CXCL1 DAG1 E2F3 ECE1 ECHDC2 EDN1 EEIG1 ELF3 FST H1-2
H2AC25 H2BC11 H2BC15 H2BC8 H3C12 H3C6 H4C15 HMGB2 IGF2 INHBA INSL4 KRT80 L3MBTL4 LAMA4 LBR LPL MAD2L1 MAL2 MALAT1 MT1B MT1F MT1H MT1X MYBL2 NECTIN1
NFKBIA NSFL1C NUCKS1 PCLAF PCNA PLK1 PTGER3 PTMA PTN PTTG1 RBPMS RRM2 S100A8 SERPINH1 SMG6 TAF6L TENT5A THBD THBS1 THTPA TIMP3 TM9SF2 TMPO TMPRSS4 TNFAIP2
TPX2 UBE2C USP32 VIM WFDC2
